interleukin-23 complex
Homo sapiens, Gene Ontology annotations

A protein complex that is composed of an interleukin-23 alpha (p19, product of the IL23A gene) and an interleukin-12 beta (p40, product of the IL12B gene) subunit and is secreted into the extracellular space.

Identifier: GO:0070743
Synonyms: IL-23 complex
Parent terms: is a extracellular protein-containing complex
Aspect: cellular component
Evidence codes: IBA biological aspect of ancestor; IDA direct assay; IEA electronic annotation; IPI physical interaction

Genes annotated directly (2):
- IL12B (interleukin 12B): part of, IDA PMID:11114383; IPI PMID:18680750; IEA
- IL23A (interleukin 23 subunit alpha): part of, IDA PMID:11114383; IPI PMID:18680750; IBA; IEA
